Organism: Rattus norvegicus
Source: Institute of Bioinformatics, Enrichment Map gene sets
Note: members projected from human orthologs

Genes (20):
Akt1, Bmx, Dok2, Elk1, Fes, Map2k1, Map2k2, Mapk1, Mapk14, Mapk3, Nck1, Nos3, Pak1, Ptk2, Raf1, Shc1, Stat5a, Stat5b, Tek, Tie1

Pathway: TIE1 TEK
